Organism: Macaca mulatta
Source: Gene Ontology annotations
Aspect: biological process
Evidence codes: IBA biological aspect of ancestor

Genes annotated directly (1):
- SCD (stearoyl-CoA desaturase): involved in, IBA

GO term: monounsaturated fatty acid biosynthetic process
The chemical reactions and pathways resulting in the formation of monounsaturated fatty acid.
Identifier: GO:1903966
Synonyms: monounsaturated fatty acid anabolism; monounsaturated fatty acid biosynthesis; monounsaturated fatty acid formation; monounsaturated fatty acid synthesis
Parent terms: is a fatty acid biosynthetic process
